Organism: Mus musculus
Source: PathWhiz, Enrichment Map gene sets
Note: members projected from human orthologs

Genes (12):
Pygl, Agl, Ugt3a2, Ugp2, Amy1, Gys1, Gusb, Pgm1, Ugdh, Gaa, Gpi1, Pgm2l1

Pathway: Starch and Sucrose Metabolism
Identifier: PW088271
